Module: M14.26 Inflammation
Species: Homo sapiens
Database: BloodGen3 blood transcription modules
Module aggregate: A33
Method: co-expression across 16 blood transcriptome conditions

Genes (22):
- ATP6V1A (ATPase H+ transporting V1 subunit A)
- BAZ2B (bromodomain adjacent to zinc finger domain 2B)
- C3orf62 (chromosome 3 open reading frame 62)
- CMTM6 (CKLF like MARVEL transmembrane domain containing 6)
- CNEP1R1 (CTD nuclear envelope phosphatase 1 regulatory subunit 1)
- COP1 (COP1 E3 ubiquitin ligase)
- DHX34 (DExH-box helicase 34)
- GPCPD1 (glycerophosphocholine phosphodiesterase 1)
- IDS (iduronate 2-sulfatase)
- HS.413494
- HS.537004
- NCOA1 (nuclear receptor coactivator 1)
- OSBPL2 (oxysterol binding protein like 2)
- PLXDC2 (plexin domain containing 2)
- RASSF2 (Ras association domain family member 2)
- SEC14L1 (SEC14 like lipid binding 1)
- SLC15A4 (solute carrier family 15 member 4)
- ST8SIA4 (ST8 alpha-N-acetyl-neuraminide alpha-2,8-sialyltransferase 4)
- STXBP5 (syntaxin binding protein 5)
- UBR2 (ubiquitin protein ligase E3 component n-recognin 2)
- VMP1 (vacuole membrane protein 1)
- ZFYVE16 (zinc finger FYVE-type containing 16)
